GO0007189 adenylate cyclase activating g protein coupled receptor signaling pathway
Mus musculus, miEAA, miRWalk GO mature

microRNAs (15):
- mmu-let-7b-5p
- mmu-miR-124-3p
- mmu-miR-128-3p
- mmu-miR-136-5p
- mmu-miR-15a-5p
- mmu-miR-181a-5p
- mmu-miR-19b-3p
- mmu-miR-24-3p
- mmu-miR-26a-5p
- mmu-miR-27b-3p
- mmu-miR-297a-5p
- mmu-miR-301b-3p
- mmu-miR-324-3p
- mmu-miR-34b-5p
- mmu-miR-503-5p
